Organism: Mus musculus
Source: miEAA, GO Annotations indirect mature

microRNAs (12):
mmu-miR-3110-5p mmu-miR-1896 mmu-miR-15a-5p mmu-miR-3085-3p mmu-miR-3064-5p mmu-miR-425-5p mmu-miR-1971 mmu-miR-129-2-3p mmu-miR-5101 mmu-miR-129-1-3p mmu-miR-1981-5p mmu-miR-5125

microRNA set: protein-arginine omega-N symmetric methyltransferase activity (GO:0035243)
